Organism: Homo sapiens
Source: miEAA, miRWalk GO mature

microRNAs (9):
hsa-miR-148b-3p, hsa-miR-16-5p, hsa-miR-181a-5p, hsa-miR-193b-3p, hsa-miR-26b-5p, hsa-miR-335-5p, hsa-miR-34a-5p, hsa-miR-877-5p, hsa-miR-940

microRNA set: GO0070309 lens fiber cell morphogenesis
